Organism: Homo sapiens
Source: PathWhiz, Enrichment Map gene sets

Genes (11):
HPD IL4I1 PAH FAH GOT1 FARSA TAT YARS1 HGD GSTZ1 FARSB

Pathway: Phenylalanine and Tyrosine Metabolism
Identifier: PW000042
